type III intermediate filament
Gallus gallus, Gene Ontology annotations

A type of intermediate filament, typically made up of one or more of the proteins vimentin, desmin, glial fibrillary acidic protein (GFAP), and peripherin. Unlike the keratins, the type III proteins can form both homo- and heteropolymeric IF filaments.

Identifier: GO:0045098
Parent terms: is a intermediate filament
Aspect: cellular component
Evidence codes: IBA biological aspect of ancestor; IDA direct assay; IEA electronic annotation

Genes annotated directly (3):
- DES (desmin): located in, IDA PMID:8634266
- PRPH (peripherin): is active in, IBA
- UPP2 (uridine phosphorylase 2): located in, IEA
